microRNA set: BMP4
Species: Homo sapiens
Database: miEAA, miRTarBase mature

microRNAs (1):
hsa-let-7i-5p
